LINC00588 (Homo sapiens): relations recorded in curated interaction databases

LINC00588 interacts with RBPMS (IntAct/BioGRID) [PMID 25416956].